Organism: Homo sapiens
Source: Enrichr library Reactome 2022
Set type: genes taking part in a curated pathway
Resource: https://reactome.org/download-data

Genes (130):
MANF, FGG, VEGFB, TMSB4X, TGFB1, FAM3C, TUBA4A, IGF2, F8, CD36, WDR1, APP, APOH, VTI1B, PLG, IGF1, HSPA5, THBS1, CYB5R1, ITIH4, STX4, NHLRC2, GAS6, RARRES2, TGFB2,
PCYOX1L, ENDOD1, CALM1, GTPBP2, PIKFYVE, PECAM1, SERPINE1, KNG1, CHID1, LHFPL2, FERMT3, FGA, SCCPDH, TIMP3, LY6G6F, TOR4A, HRG, SERPING1, ACTN2, VEGFC, VWF, QSOX1, F5, ITIH3, SELENOP,
PDGFA, AHSG, STXBP3, CALU, PDGFB, A1BG, SYTL4, APOOL, OLA1, CD63, ECM1, SGPP2, ALB, PRKCA, TIMP1, LOC112694756, PLEK, TAGLN2, TLN1, CAP1, FGB, CDC37L1, PRKCG, CTSW, TEX264,
MAGED2, SPARC, PF4, CLEC3B, LGALS3BP, BRPF3, FN1, CYRIB, VEGFA, PROS1, ORM2, CLU, VPS72, STXBP2, SCG3, ABCC4, SOS1, PPBP, APOA1, PPIA, PRKCB, EGF, ACTN1, TTR, SERPINF2,
CD9, HABP4, MMRN1, VEGFD, LEFTY2, SFTPA2, PHACTR2, TMX3, SRGN, ISLR, PCDH7, SOD1, TF, VCL, RAB27B, APLP2, LAMP2, TGFB3, ACTN4, ITGB3, ITGA2B, SERPINA1, SERPINA3, SERPINA4, CD109,
F13A1, PFN1, ANXA5, ORM1, FLNA

Set: Response To Elevated Platelet Cytosolic Ca2+ R-HSA-76005
